Organism: Schizosaccharomyces pombe
Source: Gene Ontology annotations
Aspect: biological process
Evidence codes: IBA biological aspect of ancestor; IEA electronic annotation

Genes annotated directly (3):
- idh1: involved in, IBA
- idh2: involved in, IBA
- idp1: involved in, IEA; IBA

GO term: isocitrate metabolic process
The chemical reactions and pathways involving isocitrate, the anion of isocitric acid, 1-hydroxy-1,2,3-propanetricarboxylic acid. Isocitrate is an important intermediate in the TCA cycle and the glycoxylate cycle.
Identifier: GO:0006102
Synonyms: isocitrate metabolism
Parent terms: is a tricarboxylic acid metabolic process; is a secondary alcohol metabolic process
